# Albinism, Oculocutaneous

Organism: Homo sapiens
Source: DisGeNET, curated associations
Class: Congenital Abnormality

Associated genes (7):
- TYR (tyrosinase): score 0.90; CTD, GENOMICS_ENGLAND; 3 papers
- OCA2 (OCA2 melanosomal transmembrane protein): score 0.60; GENOMICS_ENGLAND; 1 papers
- SLC45A2 (solute carrier family 45 member 2): score 0.60; GENOMICS_ENGLAND; 1 papers
- HPS1 (HPS1 biogenesis of lysosomal organelles complex 3 subunit 1): score 0.40; GENOMICS_ENGLAND; 1 papers
- TYRP1 (tyrosinase related protein 1): score 0.40; GENOMICS_ENGLAND; 1 papers
- SLC24A5 (solute carrier family 24 member 5): score 0.37; GENOMICS_ENGLAND; 1 papers
- MITF (melanocyte inducing transcription factor): score 0.31; CTD; 1 papers

UMLS: C0078918
